Phenotype: abnormal song
Species: Drosophila melanogaster
Database: FlyBase phenotype annotations (phenotypic class, or the anatomical structure affected)
Description: Phenotype that is any abnormality in male courtship behavior, veined wing generated song production (GO:0045433). This is defined as 'The process during wing vibration where the male insect produces a species-specific acoustic signal called a love song.'
Identifier: FBcv:0000402
Synonyms: singing defective; song defective; song production defective
Parent terms: is a abnormal courtship behavior
Aspect: phenotypic class

Genes whose perturbation gives this phenotype (21):
- aay (astray): aay<113> PMID:19054505
- Adar (Adenosine deaminase acting on RNA): Adar<hyp> PMID:21078670
- Alh (Alhambra): Alh<010> PMID:19054505
- aos (argos): aos<169Y> PMID:19054505
- ato (atonal): ato<1> PMID:11529478
- btv (beethoven): btv<1> PMID:11529478
- cac (cacophony): cac<L13> PMID:3106148; cac<S> (recessive) PMID:9649530; cac<5-8> (recessive) PMID:3106148; 17 more
- Camta (Calmodulin-binding transcription activator): Camta<cro> (recessive) PMID:31344027
- CG12316 (uncharacterized protein): CG12316<11Y> PMID:19054505
- CG33158 (uncharacterized protein): CG33158<169Y> PMID:19054505
- corto (corto): corto<369> PMID:19054505
- fru (fruitless): fru<ΔP1> (recessive) PMID:34338589; fru<sat> (recessive) PMID:10655225; fru<ΔC> PMID:24440396
- Hr39 (Hormone receptor-like in 39): Hr39<C318a> PMID:19054505
- mle (maleless): mle<nap-ts1> (recessive) PMID:9504928
- Moe (Moesin): Moe<003> PMID:19054505
- Nlg2 (Neuroligin 2): Nlg2<KO17> PMID:23792025
- nonA (no on or off transient A): nonA<9> PMID:11156995
- per (period): per<01> (recessive) PMID:9710465
- Tab2 (TAK1-associated binding protein 2): Tab2<201Y> PMID:19054505
- tilB (touch insensitive larva B): tilB<1> PMID:11529478; tilB<2> PMID:11529478
- tra (transformer): tra<UAS.cFa> (dominant) PMID:19054505
